PRT062607
Homo sapiens, Probes & Drugs

Targets (10):
- PAK5 (p21 (RAC1) activated kinase 5): biochemical pActivity 6.78
- YES1 (YES proto-oncogene 1, Src family tyrosine kinase): biochemical pActivity 6.91
- LCK (LCK proto-oncogene, Src family tyrosine kinase): biochemical pActivity 6.52
- MAP3K9 (mitogen-activated protein kinase kinase kinase 9): biochemical pActivity 7.22
- SRC (SRC proto-oncogene, non-receptor tyrosine kinase): biochemical pActivity 6.61
- SYK (spleen associated tyrosine kinase): biochemical pActivity 8.22
- ERN1 (endoplasmic reticulum to nucleus signaling 1): biochemical pActivity 6.04
- FLT3 (fms related receptor tyrosine kinase 3): biochemical pActivity 6.86
- LYN (LYN proto-oncogene, Src family tyrosine kinase): biochemical pActivity 6.7
- FGR (FGR proto-oncogene, Src family tyrosine kinase): biochemical pActivity 7.09
